Organism: Danio rerio
Source: Gene Ontology annotations
Aspect: molecular function
Evidence codes: IBA biological aspect of ancestor; IEA electronic annotation

Genes annotated directly (2):
- hccsa.1: enables, IEA; IBA
- hccsa.2: enables, IEA; IBA

GO term: holocytochrome-c synthase activity
Catalysis of the reaction: holocytochrome c = apocytochrome c + heme.
Identifier: GO:0004408
Parent terms: is a carbon-sulfur lyase activity; is a catalytic activity, acting on a protein
